Organism: Mus musculus
Source: miEAA, KEGG mature

microRNAs (163):
mmu-miR-216a-5p, mmu-miR-27a-5p, mmu-miR-1971, mmu-miR-3097-3p, mmu-miR-466e-3p, mmu-miR-1912-3p, mmu-miR-758-3p, mmu-miR-328-3p, mmu-miR-302d-3p, mmu-miR-362-3p, mmu-miR-1964-5p, mmu-miR-292a-5p, mmu-miR-451a, mmu-miR-7a-5p, mmu-miR-3470b, mmu-miR-467f, mmu-miR-29b-3p, mmu-miR-125a-5p, mmu-miR-325-3p, mmu-miR-3065-5p, mmu-miR-466f-3p, mmu-miR-134-5p, mmu-miR-3059-5p, mmu-miR-30b-5p, mmu-miR-1968-5p,
mmu-miR-1981-5p, mmu-miR-882, mmu-miR-3085-3p, mmu-miR-466o-3p, mmu-miR-22-3p, mmu-miR-717, mmu-let-7b-5p, mmu-miR-466l-5p, mmu-miR-692, mmu-miR-17-5p, mmu-miR-138-5p, mmu-miR-190a-5p, mmu-miR-335-3p, mmu-miR-129-2-3p, mmu-miR-486a-5p, mmu-miR-3064-5p, mmu-miR-340-5p, mmu-miR-26a-5p, mmu-miR-331-3p, mmu-miR-7a-1-3p, mmu-miR-16-5p, mmu-miR-467g, mmu-miR-503-5p, mmu-miR-24-3p, mmu-miR-30d-5p,
mmu-miR-410-3p, mmu-miR-1190, mmu-miR-1199-5p, mmu-miR-140-5p, mmu-miR-129-1-3p, mmu-miR-466i-5p, mmu-miR-200b-3p, mmu-miR-302a-3p, mmu-miR-3964, mmu-miR-709, mmu-miR-574-5p, mmu-miR-148b-3p, mmu-miR-3110-5p, mmu-miR-466d-3p, mmu-miR-146a-5p, mmu-miR-466a-3p, mmu-miR-181a-5p, mmu-miR-3473a, mmu-miR-223-3p, mmu-miR-203-3p, mmu-miR-195a-5p, mmu-miR-380-3p, mmu-miR-1191a, mmu-miR-30a-5p, mmu-miR-10a-3p,
mmu-miR-145a-5p, mmu-miR-9-5p, mmu-miR-295-3p, mmu-miR-297b-3p, mmu-miR-301b-3p, mmu-miR-146a-3p, mmu-miR-1a-3p, mmu-miR-541-5p, mmu-miR-3086-3p, mmu-miR-342-3p, mmu-miR-669f-3p, mmu-miR-466g, mmu-miR-150-5p, mmu-miR-1907, mmu-miR-34a-5p, mmu-miR-5125, mmu-miR-486b-5p, mmu-miR-876-5p, mmu-miR-200a-3p, mmu-miR-133a-3p, mmu-miR-592-5p, mmu-miR-30e-5p, mmu-miR-7a-2-3p, mmu-miR-124-3p, mmu-miR-3470a,
mmu-miR-1b-5p, mmu-miR-466n-3p, mmu-miR-34b-5p, mmu-miR-760-5p, mmu-miR-15b-5p, mmu-miR-466i-3p, mmu-miR-290a-5p, mmu-miR-152-3p, mmu-miR-324-3p, mmu-miR-362-5p, mmu-miR-384-5p, mmu-miR-294-3p, mmu-miR-291a-3p, mmu-miR-377-3p, mmu-miR-2861, mmu-miR-3087-3p, mmu-miR-669n, mmu-miR-669g, mmu-miR-155-5p, mmu-miR-199a-5p, mmu-miR-105, mmu-miR-185-5p, mmu-miR-329-3p, mmu-miR-669m-3p, mmu-miR-30c-5p,
mmu-miR-1195, mmu-miR-322-5p, mmu-miR-3089-5p, mmu-miR-136-5p, mmu-miR-204-5p, mmu-miR-19b-3p, mmu-miR-297a-5p, mmu-miR-466m-3p, mmu-miR-5127, mmu-miR-339-5p, mmu-miR-216b-5p, mmu-miR-425-5p, mmu-miR-466k, mmu-miR-146b-5p, mmu-miR-1192, mmu-miR-344d-3p, mmu-miR-495-3p, mmu-miR-302b-3p, mmu-miR-149-5p, mmu-miR-466d-5p, mmu-miR-532-3p, mmu-miR-1264-3p, mmu-miR-344e-3p, mmu-miR-1941-3p, mmu-miR-153-3p,
mmu-miR-148a-3p, mmu-miR-200c-3p, mmu-miR-466n-5p, mmu-miR-219a-5p, mmu-miR-497a-5p, mmu-miR-125b-5p, mmu-miR-499-5p, mmu-miR-7b-5p, mmu-miR-15a-5p, mmu-miR-122-5p, mmu-miR-3091-3p, mmu-miR-741-3p, mmu-miR-217-5p

microRNA set: Amphetamine addiction
